Organism: Mus musculus
Source: Gene Ontology annotations
Aspect: biological process
Evidence codes: IEA electronic annotation; IMP mutant phenotype; ISO sequence orthology

Genes annotated directly (2):
- Slpi (secretory leukocyte peptidase inhibitor): involved in, IEA; ISO
- St6galnac1 (ST6 (alpha-N-acetyl-neuraminyl-2,3-beta-galactosyl-1,3)-N-acetylgalactosaminide alpha-2,6-sialyltransferase 1): involved in, IMP PMID:35303419

Further genes annotated to more specific terms (113):
Apcs Apoe Asb3 Brd4 Card9 Cav2 Ccl3 Ccl5 Ccl8 Ccnk Ccnt1 Cd74 Cdc42 Cdk9 Cfl1 Chd1 Ciita Csf1r Ctdp1 Cx3cr1 Ddx56 Eea1 Eef1a1 Eif2ak4 Ep300
Epg5 Fasn Fbxl2 Fcnb Fmr1 Gsn Hdac1 Hmga2 Hpn Hspa8 Ifitm1 Ifitm2 Ifitm3 Ifitm6 Ifitm7 Ifng Igf2r Inpp5k Jun Lef1 Lrrc15 Lrrc19 Ltf Ly6e Mid2
Mre11a Muc2 Napepld Nbn Nlrp6 Nod2 Nucks1 Paip1 Pcx Phb1 Pi4ka Pik3c2g Pik3c3 Pou2f3 Ppib Ppp1r15a Prkn Psmc3 Ptx3 Rab29 Rab5a Rad50 Rest Rock2 Rrp1b
Smarca4 Smarcb1 Smc5 Smc6 Snw1 Snx3 Sp1 Sprr2a1 Stom Taf11 Tardbp Tbc1d20 Tfap4 Tmeff1 Tmem41b Trim10 Trim11 Trim12c Trim25 Trim26 Trim30a Trim30c Trim30d Trim31 Trim5
Trim56 Trim59 Trim8 Vapa Vapb Ythdc2 Zc3h12a Zdhhc20 Zdhhc8 Zdhhc9 Zfp639 Zfyve1 Znrd2

GO term: host-mediated perturbation of symbiont process
The process in which an host alters or subverts a process in a symbiont organism. The symbiont is defined as the smaller of the organisms involved in a symbiotic interaction.
Identifier: GO:0051851
Synonyms: modulation by host of symbiont process
Parent terms: is a modulation of process of another organism
Child terms with annotated genes: host-mediated perturbation of viral process (73); host-mediated suppression of symbiont invasion (32); host-mediated modulation of intestinal microbiota composition (11)
